Organism: Homo sapiens
Source: miEAA, NPInter mature

microRNAs (26):
hsa-miR-1272 hsa-miR-1287-5p hsa-miR-137-3p hsa-miR-15a-3p hsa-miR-15b-3p hsa-miR-16-1-3p hsa-miR-185-3p hsa-miR-195-3p hsa-miR-214-3p hsa-miR-3159 hsa-miR-3179 hsa-miR-3198 hsa-miR-363-3p hsa-miR-365a-3p hsa-miR-365b-3p hsa-miR-424-3p hsa-miR-4294 hsa-miR-4309 hsa-miR-432-3p hsa-miR-497-3p hsa-miR-615-3p hsa-miR-6838-5p hsa-miR-761 hsa-miR-762 hsa-miR-765
hsa-miR-922

microRNA set: ESRRA
